# glucose-6-phosphatase activity

Organism: Rattus norvegicus
Source: Gene Ontology annotations
Aspect: molecular function
Evidence codes: IBA biological aspect of ancestor; IDA direct assay; IEA electronic annotation; ISO sequence orthology; ISS sequence or structural similarity; TAS traceable author statement

Catalysis of the reaction: D-glucopyranose 6-phosphate + H2O = D-glucose + phosphate. D-glucopyranose is also known as D-glucose 6-phosphate.

Genes annotated directly (3):
- G6pc1 (glucose-6-phosphatase catalytic subunit 1): enables, IDA PMID:11440903; IDA PMID:12757934; IDA PMID:4303362; IDA PMID:4353083; 5 more
- G6pc3 (glucose 6 phosphatase catalytic subunit 3): enables, IDA PMID:11440903; IDA PMID:4303362; IDA PMID:4353083; IEA; 2 more
- Impa1 (inositol monophosphatase 1): enables, ISS; IEA; ISO

Identifier: GO:0004346
Parent terms: is a sugar-terminal-phosphatase activity
